nephron development
Bos taurus, Gene Ontology annotations

The process whose specific outcome is the progression of the nephron over time, from its formation to the mature structure. A nephron is the functional unit of the kidney.

Identifier: GO:0072006
Parent terms: is a animal gross anatomical part developmental process; part of kidney development
Child terms with annotated genes: glomerulus development (29); pronephric nephron development (1); nephron epithelium development (46); nephron morphogenesis (27); proximal/distal pattern formation involved in nephron development (4); nephrogenic mesenchyme development (1); metanephric nephron development (14)
Aspect: biological process
Evidence codes: IEA electronic annotation; ISS sequence or structural similarity

Genes annotated directly (1):
- NUP85 (nucleoporin 85): involved in, ISS

Genes annotated directly: involved in, IEA (5):
- DLL1 (delta like canonical Notch ligand 1)
- JAG1 (jagged canonical Notch ligand 1)
- NUP107 (nucleoporin 107)
- NUP133 (nucleoporin 133)
- SIX2 (SIX homeobox 2)

Further genes annotated to more specific terms (53):
OSR1, IRX1, CITED1, HEYL, HS3ST3B1, PAX2, MTSS1, MEF2C, PTPRO, NPHS1, COL4A3, NOTCH1, SMO, NOTCH2, ACTA2, HOXA11, FGF1, TMEM59L, COL4A4, PLCE1, CD34, HS3ST3A1, PDGFRB, ENPEP, CALB1,
KLHL3, SIX1, EDN1, SEC61A1, FOXC1, PECAM1, UMOD, HES1, GREM1, SULF2, GATA3, PKD1, WNK4, BMP7, EDNRA, FGF2, TCF21, IRX3, PROM1, EGR1, FOXJ1, WT1, BMP4, LGR4, NOG,
IRX2, POU3F3, SALL1
